# Bronchopulmonary Sequestration

Organism: Homo sapiens
Source: DisGeNET, all sources
Class: Congenital Abnormality

Score 0.1 to 0.3 (2):
- WT1 (WT1 transcription factor)
- FLCN (folliculin)

Score below 0.1, mostly text-mined (4):
ICAM1, ITGAM, MSD, DICER1

UMLS: C0006288
